Organism: Homo sapiens
Source: Harmonizome dataset DisGeNET Gene-Disease Associations
Set type: disease
Association: gene-disease associations curated from genetic association studies
Measurement: genetic association by data aggregation from genome-wide association and other genetic association studies

Genes (52):
ACTB, ACTG1, ADNP, ALX4, ARHGEF9, ASXL1, BBS9, BMP2, C2CD3, CD96, CDON, CER1, CHD4, DPF2, DPH1, DPM2, EFNB1, EFTUD2, ERF, EZH2, FGFR1, FGFR2, FLCN, FLI1, FOXP1,
FREM1, GLI3, GNAS, HUWE1, IFT122, IFT140, KLHL7, KMT2A, KRAS, MAGEL2, MECP2, MSX2, NELL1, PDHX, PPP3CA, PTCH1, RB1, SLC6A9, SMAD6, SOX11, SRCAP, TCF12, TRIP12, TWIST1, WDR35,
ZIC1, ZIC2

Gene list: Trigonocephaly
Wedge-shaped, or triangular head, with the apex of the triangle at the midline of the forehead and the base of the triangle at the occiput. (Human Phenotype Ontology, HP_0000243)
Link: https://www.disgenet.org/browser/0/1/0/C0265535
